Organism: Homo sapiens
Source: Alliance of Genome Resources disease annotations
Evidence codes: IAGP association of genotype and phenotype; IEA electronic annotation

Associated genes (1):
- GALT (galactose-1-phosphate uridylyltransferase): implicated via orthology, IEA based on Galt (Dme), Galt (Rno), galt (Dre) | implicated, IAGP

Disease: classic galactosemia
A galactosemia that has material basis in homozygous or compound heterozygous mutation in the GALT gene on chromosome 9p13.3.
Identifier: DOID:0111459
Synonyms: classic galactosemias; GALAC1; galactose 1 phosphate uridyltransferase deficiency; galactose 1 phosphate uridyl transferase deficiency disease; galactose 1 phosphate uridylyltransferase deficiency; galactosemia I
Parent terms: is a autosomal recessive disease; is a galactosemia
